STX3
Homo sapiens, miEAA, miRTarBase mature

microRNAs (48):
hsa-let-7i-5p, hsa-miR-335-5p, hsa-let-7f-5p, hsa-miR-125b-2-3p, hsa-miR-519c-3p, hsa-miR-6813-3p, hsa-miR-98-5p, hsa-miR-30c-1-3p, hsa-miR-3189-3p, hsa-miR-4458, hsa-miR-4650-3p, hsa-miR-508-5p, hsa-miR-3689c, hsa-miR-5192, hsa-miR-202-3p, hsa-miR-6878-5p, hsa-miR-92a-3p, hsa-miR-6731-5p, hsa-miR-4457, hsa-miR-3145-5p, hsa-miR-3689a-3p, hsa-miR-519b-3p, hsa-miR-6831-5p, hsa-miR-30c-2-3p, hsa-let-7d-5p,
hsa-let-7a-5p, hsa-miR-30b-3p, hsa-miR-1273h-5p, hsa-let-7e-5p, hsa-miR-4500, hsa-miR-6814-5p, hsa-miR-375-3p, hsa-miR-3927-3p, hsa-miR-8085, hsa-miR-6780a-5p, hsa-let-7b-5p, hsa-let-7c-5p, hsa-miR-342-3p, hsa-miR-5007-5p, hsa-miR-6779-5p, hsa-miR-513b-5p, hsa-miR-3065-3p, hsa-miR-6788-5p, hsa-miR-3120-3p, hsa-miR-887-5p, hsa-miR-519a-3p, hsa-let-7g-5p, hsa-miR-3689b-3p
